gastrointestinal system disease
Homo sapiens, Harmonizome dataset GWASdb SNP-Disease Associations

A disease of anatomical entity that is located_in the gastrointestinal tract. (Human Disease Ontology, DOID_77)

Link: http://jjwanglab.org/gwasdb/gwasdb2/gwasdb2/go_trait/DOID:77
Set type: disease
Association: gene-disease associations by manual GWAS curation
Measurement: genetic association by data aggregation from genome-wide association and other genetic association studies

Genes (1092):
IL23R NOD2 HECTD4 CARD9 GGT1 IL33R MST1 CARINH TNFSF15 CCHCR1 ATG16L1 FCGR2A PUS10 HNF1A INAVA IL18RAP ZMIZ1 PNPLA3 ABO PTPN2 TSBP1 EXOC3L4 GPR35 ZGPAT UBE2L3
SLC9A4 ZNF300 STAT3 DENND1B IL18R1 SMAD3 PSCA HCP5 GPR65 FUT2 BTNL2 HLA-DQB1 HLA-DPB1 TTL THADA GCKR SNX20 ZNF827 ADAMTS13 GPLD1 APEH RTEL1 IL2RA NKX2-3 PARK7
RORA JMJD1C ERAP2 CDKAL1 SLC9A2 SEMA6A SBNO2 OTUD3 IL27 LACC1 ANKRD44 TNFSF8 PLCL1 BSN LSP1 NTM DAP IL1R1 SLC39A11 NAB1 RAD51B IL12RB2 BACH2 TLR1 CDC37
TNFRSF13B GRID1 HPN RET CCNY DPP4 ADK JAZF1 FRMD4A HS6ST3 IL36R IL7R NR5A2 FHIT CSMD1 STAT4 GNA12 LINC01549 CSGALNACT2 CACNA1S BMP4 KSR1 TNPO3 MICAL3 SP140
RASGEF1A IFNGR2 RORC TUBD1 ADCY3 IGF2BP1 GFRA1 TSPAN14 TCF4 FAM114A1 RPS6KA2 FEN1 DLGAP1 FLJ31356 AMT TLR10 HDAC7 MIR22HG ABCG8 TEX14 PTPRT GPR183 HLA-DRA NELL1 HORMAD2
NDFIP1 LOC285626 C12orf43 MSRB3 TRAF3IP2-AS1 SCAMP3 SPIB RBFOX1 BLTP1 ASTN2 FRMD5 TLR6 INTS11 CD6 ZNF831 CEP43 IL10 TYK2 RPL3 CREBRF MAML2 ELMO1 DSCAM RNF43 OASL
GSDMB BANK1 PCSK7 LYZL2 ATG16L2 GRIK1 CLEC16A BAG6 ANKRD55 NFKB1 PNKD CNTN4 DLEU7 CELF2 RNASET2 MYO1B APP ST6GALNAC3 TMEM258 CLN3 TIMMDC1 THSD7B ETNK2 CNTN5 OSBPL3
KIR2DS4 HSF5 CACNA2D1 LINC00540 HMGA2 MAP3K8 RIT1 EDA SLC2A2 EHMT2 DOCK4 SCUBE1 NPAS3 CDH13 PCDH9 CRTC3 BNIP1 DACH1 MAGI2 SND1 APOA1 PPP5C RPS6KA4 ARHGAP31 MYPN
TMEM39A CIITA NOTCH4 ITGA1 PTPRJ SUPT3H ERC2 RSPO3 CRTC1 CA10 PBX2 WDR70 TBC1D1 LOC100506272 GRIN2B TM9SF4 DLG5 CORO2A PCBP3 NKAIN3 LPXN C10orf55 ABHD12 KIF21B KCNJ3
HDAC9 ATP8B1 DNMT3A CCDC38 SGCZ ARHGAP15 EFHD1 ITLN1 CD276 DNMT3B PRKCB BARX1 PRRC2A SIK3 TANC1 ADARB2 PLPPR5 GPANK1 GALNT13 CAMTA1 SNTB1 SIDT1 LUZP2 PTGIR IKZF3
CACNB2 ATXN2L TNFRSF1A ST3GAL4 ABCB11 CNTNAP2 OPCML ESRRG GLIS3 RYR2 HDAC4 MLXIPL MLIP FADS2 TAP1 CHST9 OPN1SW CPEB4 L3MBTL4 SCN3A GLT6D1 RPS11 PVT1 MYO10 SLC22A23
ZNF365 PER3 CEPT1 MACROD2 SORCS1 IPMK ELF1 CHD9 TEX9 MCC ST6GAL1 ELL2 SFMBT1 DUSP16 MLN GNA14 PRDM16 AK8 LY6K STK26 EPHB2 WWOX SOX5 MGAT5B NKD1
PLCL2 SLAIN2 RGS14 NRG1 LOC100506403 PPARG MED1 ATRNL1 ZFP90 C14orf93 SKAP2 CAVIN1 SORCS3 CYLD DAG1 SDHAF3 PRICKLE1 GRIK4 COL17A1 IL17REL LOC338667 JAK2 TP63 GPC6 PARD3B
ABCC8 PTPDC1 TNC IRAK3 STX12 FBXL13 ABCG2 ANKS1A PSMC3 MYO5B SKA2 CDK12 SDK1 TCTA BAZ2B LY6G5B NRAD1 ASIC2 ABHD1 FRMD7 GUSBP11 CDKN3 GABRP C1orf141 PIP5K1B
AGBL4 SLC22A4 PLCB1 FBXL20 SLC17A8 NOTCH1 ADAMTS3 FGF14 LYRM4 PAX3 RHOA HMCN1 FCHSD2 TTLL12 ALDH1A2 EYS NICN1 HPCAL1 GLI3 MANBA IL26 BCAS3 LOC100288181 LOC729296 COL25A1
LMX1A CHRNA3 CD244 ATXN7L1 LDLR EDAR LY6D SH2D4B PSORS1C3 LY86-AS1 NKAIN2 ADGRE1 GAS7 ADAD1 PROM1 GOT1 GRK5 MPPED2 TENM2 BIRC5 SHROOM3 CCDC88B USP4 PLXNA4 PAK6
HNF4A PTPRU CERS3 LBH SLC35D1 TMEM117 IGF2R BOC NT5DC1 ABCB5 STAT6 FBXO38 WDR73 TIMP2 CACNA2D3 THSD4 AAMP LBP ADAMTS9 OTOF CES4A TACC2 ACOT9 LRRC69 VPS26B
KIF3A MAMDC2 ITPK1 ROBO2 BSPRY AIF1 LOC285484 ACTN2 UHRF2 EXOC2 ELF4 CCDC102B ITGA9 GMDS BSN-DT HLA-DOB HNRNPK ALG10B GNG4 DNAI4 KIRREL3 CDC42SE2 LOC643542 WDR27 CAMK2G
ACTN1 RGS5 ST20 CTNNA3 MCTP2 IL17D ROCK1P1 DYM EFHC2 LDLRAD3 IL3 MYH16 TRPM1 CALCR EXOC1 LOC100505718 ABLIM1 CARD8 ZC3H12D ERGIC1 KCNJ16 PSMA8 SCN2A MAP3K7CL SLC25A10
LRP1B ZNF579 MALRD1 SATB2 TGIF1 LMF1 RAPGEF5 SLC51A MACIR MAPT NLGN1 ERICH5 AGBL1 HYCC1 LOC100132731 ROBO1 NPAP1 CCDC13 TAB1 KDM4B TMEM47 MIER1 RAPGEF6 IQCB1 ACSL6
MUC5B CLPB CUBN LAMB1 SCN9A ZDHHC23 PVALB ABCA1 MYO16 DSG1 COLEC12 PPM1E RAD51C ARNT2 HSF2 ZFAND4 ZBTB16 F11 DMD GPN1 APBB2 KCNH1 CAPZB MTMR4 KLF5
CCDC169 IQSEC1 FOXA1 GPSM3 LOC728637 ABHD17C DDX21 ITGA8 HS6ST2 HLA-DOA FAM135B SMAD6 SMURF2 TNFSF13B RUNX3 HCN1 ABTB2 ADAMTS17 SDR9C7 PDIA5 CIBAR2 STARD8 ZNF664-RFLNA TRAPPC9 IFT38
KLHL32 CPS1 FRMD3 TCERG1L MGRN1 PLEKHG1 TRAIP FOS KANK1 VWC2L TBC1D26 CAMKV ART3 ANTXRL GRIK2 RALGDS TFCP2L1 IP6K1 RHBDL3 ATE1 MAP3K9 TENM4 AKAP13 SERPINB8 CAPN5
ALDH1A3 SUGT1P3 NCF4 NTRK2 PRIM2 FNIP1 MAN2A1 ZFPM2 TTC6 UST CACNA1C NEDD4L MAP2 MDGA2 ARFGEF1 SHLD1 GALNT1 AIG1 SPMIP2 EGFR ERBB2 MAGI1 STAM ISM1 RNF34
BATF IL1R2 MCTP1 AK9 BRD2 ST6GAL2 NLRP5 WDFY3 OFCC1 PLCG2 MUC21 GJA8 SPAG16 LAMA4 UBASH3A MST1R UGT1A1 PRPF18 COL4A2 PCBD2 RADIL MED20 ARC PEX5L CHST11
ANKFN1 TPK1 NRXN3 ADAMTSL3 FREM2 ERBB4 PXDNL ZNF385D CYP2C8 BMPR1B PSORS1C1 RAP1GAP2 TAB2 TMC3 MON1A ADD3 PPP4R1L ZNF532 THBS2 HID1 ETV6 COL11A2 SMTNL2 TLE4 PRMT7
PEBP4 USP45 TNRC18 PLLP SMAD1 FDPS PAX2 LOC100506944 SLC60A1 SLX9 LHPP ALPK3 FGF12 LPA NRG3 AOX2P DEUP1 PTPRD CADM1 NIPA1 RIMBP2 PCM1 VIT ROR1 MFHAS1
CD9 ANKRD17 RHOU LOC643339 LOC100505498 ASH1L STK35 DZIP1 CPA6 SYN3 NFIB MTDH BIN2 GNAS TDRD5 ENPEP GRM8 MLLT3 WDR7 DCLK1 MEMO1 COL23A1 ARMC8 TET2 CHSY3
KAZN FHAD1 SPON1 SORCS2 ACOXL ACAD9 DTX3L TNXB SEMA3F PTGFRN CCDC91 GFRA2 SERINC5 CREB3L3 APOLD1 HLA-DPB2 SEZ6L SRD5A3 EIF3E C6orf89 ASS1 FBLN1 CLSTN2 TFEC COL13A1
NGEF LDB2 NALF1 CACNA1H ZBTB24 THBS4 DNAJC13 DNAAF9 SCML4 DNTTIP1 TPD52L1 PRKCA SLC26A9 GSDME CNMD SAMSN1 TBC1D22A GRIA4 VAMP3 NEB UTRN ITPR1 MACROD1 KIAA1217 LIMCH1
GBA3 DOP1A MLPH PRR16 KIF13B TBC1D10C MVB12B NR2C2 TRIM37 FBXO39 DPYD P2RX4 KHDRBS2 ACER2 PTPRN2 CASC15 SESTD1 STAB1 LOC339622 SCHIP1 PCDH15 AKNAD1 SERPINB11 HS3ST4 GARIN1B
LOC339862 UMODL1 ABCC11 CADM2 LPIN2 PRKCE MAPRE3 FXR1 XPO7 SLIT2 FAM162A WFDC3 GFOD1 DAAM2 RNF5 LNX1 AGPAT1 SLCO3A1 OTOA HPSE2 SYNE3 TBC1D9 METTL22 WHRN ATP6V1E1
TMEM132D LOC728755 SBF2 MAD1L1 UBE2W ASPA IQCJ KCNB1 LAMA2 ELOVL6 MPP2 DPYSL5 DMRT1 ERC1 FGD5 TEAD1 CNTN6 PPIH TRAM2 CALD1 CYP7B1 AUTS2 LCT CFAP144 BCL9
REV3L LRCH1 POU5F1 GRID2 GALNTL6 CCDC174 TMEM165 ANKS1B LYN ITGB2 CFAP61 SAMD3 FAM111B RELN KIF16B PDZRN3 MICOS10-NBL1 DAB1 DCAF4 FAM163A CLIC5 NUP160 SPTBN1 LRP5L TRRAP
KMO CSPP1 LDLRAD4 MAN2B2 SLC8A1 LINC01621 PADI3 ZNF395 CFAP299 SLIT1 CD38 CTIF FGF6 SGCD ENTREP2 PELP1 SNAP25 ATXN1 NXPH1 OSBPL1A ABCC5 FRMD6 LINC00578 SGK1 SNCA
SLC9A9 SEMA3E TOX SRGAP1 CLOCK TRMT9B PHACTR3 AJAP1 TNFRSF11B CYP2J2 JAG1 GCOM1 CCDC3 GPM6A UNC93B1 MTUS2 TCF19 KDM1A SLC25A32 EPHB1 AGER PDE1A TAGAP DCC LMAN1
ZPR1 SSBP3 RMND5B SEMA5A HTR4 GPR39 GLDC PDCL2 IRF2 LY9 CHD2 TUFT1 SIM1 MB21D2 THSD7A KAT6B OSBPL10 MAK16 APAF1 EMC2 SMURF1 TNFAIP1 SLC22A12 IKBIP CNTFR
NFATC2 TAP2 CTNND2 NEDD9 TSC1 PEX14 KDM4C KLHL29 CALCRL LRFN2 ABCA8 ITGA5 ZFYVE1 CLMP OTX2-AS1 CLUL1 GNG2 HIBADH NDUFC2-KCTD14 SYK ARHGAP19 SLC2A5 LPP SASH1 PKHD1L1
DSG3 TCF3 VSTM4 CBLB RAB6B ONECUT1 MPP4 PREX2 DRC3 ARHGAP12 GALNT5 CDH4 SLCO1B3 ZNF221 NAALADL2 TEX41 CPM ZNF311 CACHD1 ATG10 ULK4 PLS1 CD36 RAB3C MMP2
BRINP3 KDSR SULF2 WWTR1 GLI2 EFNA5 MORC1 MTMR3 QPCT TTBK1 CEP85 CFB ZNF841 CES1P2 UBE2D3 ANXA2 ZDHHC6 FAM107B HECW1 GALNT18 SLCO1B7 SAMD4A TAF3 AQR NBEA
TMEM163 WWC3 CTSF SYT9 IL4R EIF4E3 GDPD4 SDCCAG8 RBFOX3 CCDC85A ACE B3GAT1-DT LMX1B CSF2RB MARCHF11 TSHR LIPK SRPK1 LHX6 DPYSL2 MED15 ELL MSH6 HNF1B RNF150
E2F3 LRRC4C COL19A1 ZBTB46 POLE STRN4 SLC14A2 TPTE2 CRTAC1 EML1 DLGAP2 HLA-DQA2 ZNF214 EIF3L MIPEP FERMT1 PDE8A ITSN1 UBE2E2 PPFIA2 TEK SLC36A4 HLA-C USP47 BCR
IFT54 TRAF4 LARS2 PLPPR1 SLC25A19 LOC643406 SPOCK1 NOS2 PCSK5 DNAH11 NPSR1 CNTNAP5 GRM5 SCUBE3 ITGB6 RASGRP3 HIP1 GPC5 PTPN13 MINDY3 GRIN3A CAMK4 CSMD2 RAB12 PPP2R2B
PTPRG ADAM17 HLA-DQB2 TCF7L2 FCHO1 ADAMTS2 WDR46 CRYL1 FTO IMMP2L LANCL2 SLC1A2 RPTOR DIP2B DOCK1 MIR99AHG TSPEAR
